Organism: Homo sapiens
Source: miEAA, GO Annotations indirect mature

microRNAs (88):
hsa-let-7a-5p, hsa-let-7b-5p, hsa-let-7c-5p, hsa-let-7d-5p, hsa-let-7e-5p, hsa-let-7f-5p, hsa-let-7g-5p, hsa-let-7i-5p, hsa-miR-1-3p, hsa-miR-101-3p, hsa-miR-1261, hsa-miR-1273h-5p, hsa-miR-1296-5p, hsa-miR-149-3p, hsa-miR-16-5p, hsa-miR-1827, hsa-miR-18a-5p, hsa-miR-18b-5p, hsa-miR-1910-3p, hsa-miR-1911-3p, hsa-miR-26b-5p, hsa-miR-298, hsa-miR-30b-3p, hsa-miR-3192-5p, hsa-miR-323b-3p,
hsa-miR-34a-5p, hsa-miR-3681-5p, hsa-miR-3689a-3p, hsa-miR-3689b-3p, hsa-miR-3689c, hsa-miR-376b-5p, hsa-miR-376c-5p, hsa-miR-3927-3p, hsa-miR-3929, hsa-miR-3973, hsa-miR-4302, hsa-miR-4451, hsa-miR-4458, hsa-miR-4478, hsa-miR-4500, hsa-miR-4514, hsa-miR-4645-5p, hsa-miR-4649-3p, hsa-miR-4663, hsa-miR-4673, hsa-miR-4692, hsa-miR-4708-3p, hsa-miR-4717-3p, hsa-miR-4722-5p, hsa-miR-4728-5p,
hsa-miR-4735-3p, hsa-miR-4747-5p, hsa-miR-4768-3p, hsa-miR-485-5p, hsa-miR-490-3p, hsa-miR-5196-5p, hsa-miR-520g-3p, hsa-miR-520h, hsa-miR-548n, hsa-miR-5584-5p, hsa-miR-582-5p, hsa-miR-648, hsa-miR-6507-3p, hsa-miR-6511a-5p, hsa-miR-655-5p, hsa-miR-665, hsa-miR-6746-5p, hsa-miR-6750-5p, hsa-miR-6771-5p, hsa-miR-6779-5p, hsa-miR-6780a-5p, hsa-miR-6785-5p, hsa-miR-6799-5p, hsa-miR-6808-5p, hsa-miR-6822-5p,
hsa-miR-6831-5p, hsa-miR-6849-5p, hsa-miR-6883-5p, hsa-miR-6884-5p, hsa-miR-6893-5p, hsa-miR-7106-5p, hsa-miR-7160-5p, hsa-miR-7851-3p, hsa-miR-8077, hsa-miR-892c-5p, hsa-miR-940, hsa-miR-9500, hsa-miR-98-5p

microRNA set: NADH binding (GO:0070404)
